Organism: Homo sapiens
Source: Harmonizome dataset ENCODE Transcription Factor Binding Site Profiles
Set type: transcription factor binding site profile
Association: gene-transcription factor binding site profile associations by binding of transcription factor near transcription start site of gene in cell line
Measurement: transcription factor DNA-binding by ChIP-seq

Genes (2163):
A2ML1, AAA1, AAAS, AADACL4, AADAT, AAMDC, AANAT, AARS2, AARSD1, AASDHPPT, AATF, ABCA1, ABCA15P, ABCA17P, ABCA2, ABCA3, ABCB10, ABCB6, ABCB7, ABCB8, ABCC10, ABCC4, ABCC5, ABCD1, ABCD2,
ABCD4, ABCE1, ABHD14A, ABHD14A-ACY1, ABHD14B, ABHD15, ABHD17C, ABHD18, ABHD3, ABHD4, ABHD5, ABHD8, ABI1, ABITRAM, ABLIM3, ABR, ABT1, ABTB2, ACAA1, ACAD11, ACADVL, ACAP3, ACAT1, ACBD4, ACBD5,
ACBD6, ACBD7, ACCS, ACER2, ACER3, ACHE, ACIN1, ACKR3, ACOT11, ACOT13, ACOT2, ACOT7, ACOX1, ACP2, ACRV1, ACSS2, ACTA2, ACTB, ACTC1, ACTL10, ACTL6A, ACTN1, ACTR1A, ACTR1B, ACTR8,
ACVR1, ACVR1C, ACVR2A, ACY1, ACYP2, ADAM12, ADAM15, ADAM17, ADAM19, ADAM23, ADAM32, ADAM33, ADAMTS1, ADAMTS12, ADAMTS14, ADAMTS16, ADAMTS17, ADAMTS19, ADAMTS2, ADAMTS3, ADAMTS5, ADAMTS7, ADAMTS8, ADAMTS9, ADAMTS9-AS2,
ADAMTSL2, ADAMTSL4, ADAMTSL5, ADCK1, ADCK5, ADCY4, ADCY5, ADGRA2, ADGRA3, ADGRB2, ADGRE2, ADGRF3, ADGRG2, ADIPOR1, ADIRF, ADISSP, ADK, ADM, ADM5, ADNP, ADORA1, ADORA2B, ADPGK, ADPRM, ADPRS,
ADRA1B, ADRA1D, ADRA2A, ADRA2B, ADRB3, ADRM1, ADSL, ADSS1, ADSS2, AEBP1, AFF1, AFG3L2, AFMID, AFP, AFTPH, AGA, AGAP3, AGBL3, AGBL5, AGFG1, AGMAT, AGO1, AGO2, AGPAT2, AGRN,
AHCY, AHCYL1, AHI1, AHNAK, AHSA1, AHSG, AIPL1, AIRIM, AJAP1, AJM1, AJUBA, AK3, AK5, AK9, AKAP1, AKAP5, AKAP8L, AKR1B1, AKR1B15, AKR1C2, AKTIP, ALAD, ALCAM, ALDH1A2, ALDH1L2,
ALDH3A2, ALDH3B1, ALDH5A1, ALDH7A1, ALDH9A1, ALG10, ALG10B, ALG11, ALG13, ALG1L1P, ALG2, ALG3, ALG5, ALG6, ALG9, ALK, ALKBH1, ALKBH2, ALKBH5, ALKBH8, ALOX12P2, ALOXE3, ALPL, ALS2CL, AMDHD1,
AMER1, AMFR, AMIGO2, AMIGO3, AMMECR1L, AMZ1, ANAPC10, ANAPC2, ANGEL1, ANGPT1, ANGPTL5, ANK3, ANKAR, ANKFY1, ANKH, ANKIB1, ANKLE1, ANKMY1, ANKRD10, ANKRD11, ANKRD13B, ANKRD13C, ANKRD13C-DT, ANKRD13D, ANKRD17,
ANKRD18A, ANKRD18DP, ANKRD19P, ANKRD2, ANKRD20A1, ANKRD20A2P, ANKRD20A3P, ANKRD20A4P, ANKRD20A5P, ANKRD30BL, ANKRD31, ANKRD33, ANKRD36, ANKRD36B, ANKRD37, ANKRD39, ANKRD44, ANKRD46, ANKRD50, ANKRD52, ANKRD53, ANKRD6, ANKS6, ANO3, ANO6,
ANP32B, ANP32E, ANTKMT, ANTXR1, ANTXR2, ANXA2P2, ANXA2R, ANXA4, ANXA5, ANXA6, ANXA7, AOC2, AOX1, AP1AR, AP1G2, AP2A2, AP2M1, AP3M1, AP3M2, AP4B1, AP4E1, AP5M1, AP5S1, APBA1, APBA3,
APBB1IP, APBB2, APC, API5, APLF, APMAP, APOA1, APOA5, APOB, APOBEC1, APOBEC3B, APOBEC3C, APOL2, APOLD1, APOO, APP, APRT, AQP6, AQP7, AQR, ARAF, ARAP1, ARB2A, ARC, ARF1,
ARF5, ARFGAP2, ARFRP1, ARG2, ARHGAP11B, ARHGAP12, ARHGAP19, ARHGAP19-SLIT1, ARHGAP22, ARHGAP23, ARHGAP26, ARHGAP27, ARHGAP29, ARHGAP40, ARHGAP42, ARHGAP5, ARHGAP5-AS1, ARHGDIA, ARHGEF12, ARHGEF16, ARHGEF17, ARHGEF2, ARHGEF40, ARID2, ARID5A,
ARIH1, ARK2N, ARL15, ARL2, ARL2-SNX15, ARL2BP, ARL3, ARL4A, ARL5C, ARL6IP1, ARL6IP6, ARL8B, ARMC10, ARMC12, ARMC5, ARMCX6, ARMH4, ARPC1A, ARPC3, ARPC5, ARPC5L, ARPP19, ARRB2, ARRDC3, ARSA,
ARSB, ARSI, ARSK, ARTN, ARVCF, ASAP2, ASAP3, ASB6, ASB8, ASB9P1, ASF1A, ASF1B, ASIC1, ASL, ASNSD1, ASPHD1, ASTL, ATAD1, ATAD2, ATAD2B, ATF1, ATF4, ATF7IP, ATG101, ATG13,
ATG16L1, ATG16L2, ATG2A, ATL1, ATL2, ATL3, ATM, ATMIN, ATN1, ATOH7, ATOH8, ATOSA, ATOSB, ATOX1, ATP10D, ATP13A1, ATP1B1, ATP1B3, ATP2B4, ATP5F1D, ATP5F1E, ATP5MC2, ATP5MC3, ATP5ME, ATP5MG,
ATP5MJ, ATP5PF, ATP6V0A1, ATP6V0B, ATP6V0CP3, ATP6V0D1, ATP6V0E1, ATP6V0E2, ATP6V1A, ATP6V1D, ATP6V1F, ATP6V1G2, ATP7A, ATP7B, ATP8B2, ATP8B3, ATP9A, ATXN1, ATXN2L, ATXN3, ATXN7L1, ATXN7L3, ATXN7L3B, AUH, AURKAIP1,
AVPI1, AVPR1A, AXDND1, AXIN1, AXIN2, AZGP1P1, AZI2, AZIN1, AZIN2, B2M, B3GALNT2, B3GALT4, B3GALT6, B3GAT2, B3GLCT, B4GALNT1, B4GALT4, B4GALT6, BACC1, BACE1, BACE2, BAG1, BAG3, BAIAP2, BAIAP2L1,
BAK1, BAMBI, BANP, BAP1, BARX2, BASP1, BATF2, BATF3, BAZ1B, BAZ2A, BBIP1, BBS1, BBS10, BBS12, BBS5, BCAM, BCAP29, BCAP31, BCAR3, BCAS4, BCAT1, BCL11A, BCL11B, BCL2, BCL2L1,
BCL2L12, BCL2L13, BCL6B, BCL7C, BCLAF1, BCO2, BCR, BCRP2, BCS1L, BDH2, BDKRB1, BDNF, BDP1, BECN1, BEND3, BEND6, BEST4, BGN, BHLHE40, BHLHE41, BHMT, BICD1, BICD2, BICDL1, BICDL2,
BICDL3P, BICRA, BICRAL, BIRC2, BIRC3, BIRC7, BIVM, BLID, BLM, BLOC1S2, BLVRB, BMF, BMP1, BMPER, BMPR1A, BMPR1B, BNIP1, BNIP2, BNIP3, BOD1, BOD1L1, BOLA3, BOLA3-DT, BPGM, BPI,
BPIFA2, BPTF, BRAF, BRAT1, BRCA1, BRD4, BRD7, BRD8, BRF2, BRIX1, BRMS1L, BRPF1, BRPF3, BRWD1, BRWD1-AS1, BRWD3, BTBD17, BTBD18, BTBD19, BTBD7, BTC, BTD, BTF3, BTG1, BTN2A3P,
BYSL, BZW1, C11orf24, C11orf86, C11orf87, C12orf42, C12orf56, C12orf57, C14orf119, C14orf132, C15orf40, C16orf86, C16orf95, C19orf12, C19orf25, C1GALT1, C1orf115, C1orf220, C1orf35, C1orf50, C1orf52, C1orf54, C1orf56, C1QBP, C1QC,
C1QL1, C1QL3, C1QL4, C1QTNF1, C1R, C1RL, C1RL-AS1, C1S, C20orf203, C20orf96, C21orf58, C2CD3, C2CD5, C3orf18, C3orf36, C3orf49, C4orf36, C4orf46, C5orf15, C5orf22, C6orf89, C7orf57, C8G, C8orf76, C8orf82,
C9orf163, C9orf40, C9orf50, CA11, CA13, CA14, CA2, CAAP1, CAB39, CAB39L, CABCOCO1, CABLES2, CACHD1, CACNA1C, CACNA1S, CACNA2D1, CACNB3, CACYBP, CAD, CADM1, CADPS, CADPS2, CALB2, CALCB, CALHM5,
CALM2, CALR, CAMK1D, CAMK2D, CAMK4, CAMLG, CAMTA1, CAMTA2, CAP1, CAPN1, CAPN5, CAPN7, CAPRIN2, CAPSL, CAPZA2, CARINH, CARM1, CARNMT1, CASC2, CASD1, CASK, CASKIN1, CASKIN2, CASP10, CASP2,
CASP3, CASP6, CASP7, CASP8, CASP9, CASTOR1, CATIP, CATSPERD, CATSPERG, CATSPERT, CAV1, CBL, CBLL1, CBLN2, CBR4, CBX4, CBX6, CBY3, CCBE1, CCDC107, CCDC110, CCDC124, CCDC127, CCDC142, CCDC144A,
CCDC144BP, CCDC144CP, CCDC148, CCDC149, CCDC150, CCDC163, CCDC171, CCDC175, CCDC18, CCDC184, CCDC38, CCDC39, CCDC40, CCDC42, CCDC47, CCDC59, CCDC6, CCDC63, CCDC66, CCDC69, CCDC7, CCDC71L, CCDC73, CCDC80, CCDC83,
CCDC85A, CCDC85B, CCDC87, CCDC88A, CCDC88C, CCDC90B, CCDC92, CCDC97, CCER1, CCL1, CCL27, CCN1, CCN2, CCNA2, CCND1, CCNDBP1, CCNE2, CCNF, CCNI2, CCNJ, CCNL1, CCNL2, CCNP, CCNT1, CCNT2,
CCP110, CCPG1, CCR1, CCR10, CCS, CCT2, CCZ1, CD14, CD160, CD164, CD274, CD276, CD300LG, CD302, CD38, CD55, CD58, CD6, CD80, CD82, CD8A, CDADC1, CDC14A, CDC14B, CDC16,
CDC20, CDC20B, CDC25B, CDC26, CDC34, CDC37, CDC37L1, CDC40, CDC42BPA, CDC42BPG, CDC42EP1, CDC42EP2, CDC42EP4, CDC42SE1, CDC42SE2, CDC7, CDC73, CDCA4, CDCA8, CDH11, CDH13, CDH2, CDH23, CDH24, CDH4,
CDIPT, CDK13, CDK14, CDK17, CDK20, CDK2AP1, CDK3, CDK5RAP3, CDK8, CDK9, CDKL4, CDKN1C, CDKN2A, CDKN2A-AS1, CDKN2AIP, CDKN2B, CDKN2B-AS1, CDKN2C, CDKN2D, CDKN3, CDON, CDR2L, CDRT15P3, CDS2, CDV3,
CDYL2, CEACAM1, CEACAM3, CEACAM5, CEACAM6, CEACAM8, CEBPA, CEBPB, CEBPD, CEBPE, CEBPG, CELF1, CELF5, CELSR1, CELSR3, CEMIP, CENATAC, CENPA, CENPB, CENPF, CENPH, CENPL, CENPM, CENPN, CENPO,
CENPS, CENPS-CORT, CENPW, CEP120, CEP126, CEP135, CEP162, CEP192, CEP350, CEP43, CEP57, CEP70, CEP85, CEP95, CERCAM, CERK, CERS1, CES3, CES4A, CETN4P, CFAP126, CFAP157, CFAP184, CFAP20, CFAP276,
CFAP299, CFAP410, CFAP418, CFAP52, CFAP58, CFAP68, CFAP69, CFAP77, CFAP90, CFAP95, CFD, CFL1P1, CFLAR, CFLAR-AS1, CGB1, CGB2, CGB7, CGRRF1, CHAC2, CHAF1A, CHCHD10, CHCHD4, CHCHD6, CHCT1, CHD1L,
CHD2, CHD3, CHD9, CHDH, CHEK1, CHLSN, CHMP4A, CHMP5, CHP1, CHPT1, CHRM1, CHRNA5, CHRNE, CHST11, CHST12, CHST13, CHST2, CHST7, CHSY1, CHSY3, CHTOP, CIAO1, CIART, CIB1, CIB2,
CIDEB, CILP, CIMIP5, CIROZ, CISD3, CISH, CITED1, CITED2, CIZ1, CKAP4, CKB, CKLF, CKLF-CMTM1, CKS1B, CLASP2, CLCF1, CLCN2, CLCN3, CLDN1, CLDN2, CLDN6, CLEC11A, CLEC12B, CLGN, CLIP1,
CLIP3, CLN3, CLOCK, CLPB, CLSPN, CLSTN2, CLTA, CLTB, CLU, CLUHP3, CLUL1, CMAHP, CMIP, CMKLR1, CMPK1, CMPK2, CMSS1, CMTM2, CMTM3, CMTM8, CNEP1R1, CNIH1, CNN3, CNNM2, CNNM3,
CNNM4, CNOT10, CNOT3, CNOT4, CNOT6L, CNPPD1, CNPY1, CNTFR, CNTNAP1, CNTROB, COA5, COBLL1, COG1, COG2, COG3, COG8, COIL, COL11A1, COL12A1, COL13A1, COL14A1, COL15A1, COL16A1, COL1A1, COL1A2,
COL20A1, COL21A1, COL23A1, COL26A1, COL27A1, COL5A1, COL5A2, COL6A1, COL6A2, COL6A4P1, COL8A2, COL9A2, COLCA1, COLEC12, COLGALT2, COMMD2, COMMD6, COMMD8, COMTD1, COPRS, COPS4, COPS5, COPS7B, COPS8, COPZ1,
COPZ2, COQ10A, COQ10B, COQ5, COQ6, COQ8B, CORIN, CORO1C, CORO2A, CORO2B, COX11, COX14, COX15, COX20, COX4I1, COX6A1, COX7A2L, COX7B, COXFA4L3, CPE, CPEB1, CPEB3, CPED1, CPN2, CPNE2,
CPNE3, CPNE4, CPNE5, CPNE7, CPNE8, CPS1-IT1, CPSF1, CPSF3, CPT1C, CPXM2, CPZ, CRABP2, CRACR2A, CRB2, CRBN, CRCP, CREB1, CREB3L1, CREB3L2, CREB3L4, CREB5, CREBRF, CREBZF, CREG2, CRELD1,
CREM, CRH, CRIM1, CRIPT, CRK, CRKL, CRLF3, CRNDE, CRY1, CRY2, CRYBB2P1, CRYBG1, CRYM, CRYZ, CSDE1, CSF3, CSHL1, CSK, CSMD3, CSNK1A1, CSNK1G1, CSNK2A2, CSPP1, CSRP1, CSRP2,
CST9, CSTF2, CSTF3, CT45A1, CT45A6, CT62, CTBP2, CTCF, CTDNEP1, CTDSPL2, CTHRC1, CTIF, CTNNA3, CTNNAL1, CTPS1, CTR9, CTSA, CTSC, CTSO, CTTNBP2NL, CTXN1, CUL5, CUTA, CUTC, CUX1,
CWC27, CXADR, CXCL12, CXCL2, CXCL3, CXCR5, CXorf58, CXorf66, CXXC1, CXXC5, CYB561, CYB561D1, CYB5D1, CYB5R1, CYB5R4, CYC1, CYP1B1, CYP20A1, CYP26C1, CYP27B1, CYP3A7, CYP46A1, CYP4V2, CYP51A1, CYREN,
CYRIB, CYS1, CYSTM1, CYTH3, CYTH4, CYTL1, D2HGDH, DAAM2, DAB1, DAB2, DACT1, DACT3, DAD1, DAGLA, DALRD3, DAPK1, DAPK2, DAPK3, DARS2, DAZAP1, DAZAP2, DBIL5P, DBNDD1, DBP, DCAF13,
DCAF17, DCAF5, DCLK3, DCLRE1B, DCLRE1C, DCTD, DCTN1, DCTN2, DCTN6, DCTPP1, DCUN1D4, DCXR, DDAH1, DDAH2, DDIT3, DDIT4, DDOST, DDR2, DDX10, DDX11, DDX18, DDX20, DDX21, DDX23, DDX27,
DDX3X, DDX41, DDX42, DDX46, DDX47, DDX5, DDX50, DDX55, DDX6, DDX60, DEAF1, DECR1, DECR2, DEDD, DEF6, DEF8, DEFB121, DEFB123, DEFB132, DEK, DENND1C, DENND2C, DENND4B, DENND6B, DENR,
DEPDC1B, DEPTOR, DESI2, DET1, DGAT1, DGKA, DGKD, DGKH, DHRS13, DHRS3, DHRS4, DHRS4-AS1, DHRS4L1, DHRS7, DHTKD1, DHX34, DHX35, DHX8, DIAPH1, DIAPH2, DIO3, DIP2B, DIPK1A, DIPK2A, DIRAS1,
DIRAS2, DIRAS3, DIRC3, DIS3, DKK1, DKK2, DKKL1, DLEU1, DLG4, DLK2, DLL3, DLL4, DLX1, DLX2, DLX3, DMAC2, DMAC2L, DMAP1, DMTN, DMXL2, DNAAF1, DNAAF2, DNAAF3, DNAAF5, DNAAF9,
DNAH10, DNAH7, DNAJB2, DNAJC11, DNAJC16, DNAJC22, DNAJC6, DNASE1, DNER, DNLZ, DNM1, DNM2, DNMBP, DNMT3A, DNMT3B, DNPEP, DNPH1, DOC2GP, DOCK5, DOCK6, DOCK9, DOK2, DOP1A, DPAGT1, DPF2,
DPH1, DPH3, DPH7, DPP3, DPP8, DPP9, DPY19L1, DPYSL3, DPYSL5, DRAM1, DRC12, DRC2, DRC8, DRD1, DRD3, DROSHA, DSE, DSEL, DSN1, DTD1, DTL, DTWD1, DTWD2, DTX4, DUSP1,
DUSP10, DUSP11, DUSP12, DUSP13B, DUSP14, DUSP16, DUSP18, DUSP23, DUSP28, DUSP4, DUSP5, DUSP7, DVL1, DYNC1LI2, DYNC2H1, DYNLL1, DYRK2, DYRK3, DZIP1L, E2F1, E2F3, E4F1, EAF1, EARS2, EBF2,
ECD, ECE2, ECHDC2, ECI1, ECSIT, EDAR, EDEM2, EDN1, EEF1D, EEF2, EEF2K, EEIG1, EEIG2, EFCAB10, EFCAB11, EFCAB13, EFCAB6, EFEMP2, EFHD1, EFNA4, EFNA5, EFNB1, EFNB2, EFR3B, EGFEM1P,
EGLN2, EGR1, EGR2, EGR3, EHBP1L1, EHD1, EHD2, EHD3, EHD4, EI24, EID2, EID2B, EIF1, EIF1B, EIF2B4, EIF2B5, EIF2D, EIF2S1, EIF2S3, EIF3F, EIF3G, EIF3J, EIF4E, EIF4E2, EIF4EBP1,
EIF4EBP3, EIF5, EIF5A, EIF5B, ELAVL3, ELF3, ELF5, ELFN1, ELFN2, ELK4, ELL, ELL2, ELL3, ELMO2, ELMO3, ELMOD2, ELN, ELOF1, ELOVL1, ELOVL2, ELOVL4, ELP5, ELP6, EMC8, EMC9,
EME2, EMID1, EML3, EML5, EML6, EMP2, ENC1, ENDOG, ENG, ENKD1, ENOPH1, ENOSF1, ENOX1, ENPP1, ENTPD4, ENTPD6, ENTREP3, ENY2, EOGT, EOLA2, EOMES, EP300, EP400, EPAS1, EPB41L2,
EPB41L4A, EPB41L4A-AS1, EPB41L4B, EPC1, EPC2, EPCIP-AS1, EPHA1, EPHA2, EPHA4, EPHA6, EPHB1, EPHB3, EPHB4, EPHB6, EPHX1, EPHX3, EPM2A, EPN3, EPO, EPOR, EPPIN, EPPIN-WFDC6, EPRS1, EPS8L2, ERAP1,
ERBB3, ERBIN, ERCC4, ERCC5, ERCC6L2, ERI2, ERICH6, ERLIN2, ERMARD, ERMN, ERMP1, ERP27, ERP29, ESAM, ESCO1, ESPL1, ESPN, ESR2, ESRP1, ESRRA, ESS2, ESYT1, ESYT2, ETFDH, ETS2,
ETV1, ETV6, ETV7, EVC, EVC2, EVI5L, EXD1, EXD3, EXO1, EXOC2, EXOC5, EXOC7, EXOG, EXOSC1, EXOSC3, EXOSC6, EXOSC8, EXT2, EXTL3, EYA3, EZH1, F10, F2R, F2RL1, F5,
FADS1, FADS2, FAF2, FAHD2A, FAM107A, FAM111A, FAM111B, FAM120A, FAM120AOS, FAM124A, FAM131C, FAM133B, FAM149A, FAM149B1, FAM151B, FAM156A, FAM161B, FAM162A, FAM167A, FAM167B, FAM168A, FAM171A1, FAM171A2, FAM171B, FAM177B,
FAM184A, FAM193B, FAM194C, FAM199X, FAM201A, FAM20A, FAM215A, FAM216A, FAM217B, FAM220A, FAM221A, FAM225A, FAM225B, FAM227B, FAM228A, FAM229B, FAM241A, FAM241B, FAM32A, FAM3C, FAM43A, FAM50B, FAM53B, FAM66B, FAM66C,
FAM76A, FAM76B, FAM78B, FAM86EP, FAM89B, FAM8A1, FANCA, FANCC, FANCF, FANCI, FANK1, FAR1, FARP1, FARP2, FAS, FAS-AS1, FASN, FASTKD5, FAT1, FAT4, FATE1, FAXC, FBLIM1, FBXL13, FBXL19-AS1,
FBXL7, FBXL8, FBXO11, FBXO16, FBXO17, FBXO30, FBXO31, FBXO33, FBXO34, FBXO4, FBXO41, FBXO42, FBXO43, FBXO46, FBXO48, FBXO6, FBXO7, FBXW5, FCHO2, FCHSD2, FCN3, FDPS, FDX1, FDXACB1, FEM1A,
FEM1B, FERMT2, FERMT3, FES, FFAR1, FGD6, FGF1, FGF18, FGF19, FGF2, FGF7, FGF8, FGFBP2, FGFBP3, FGFR1, FGFR4, FHIP2A, FHL3, FHOD1, FHOD3, FIBCD1, FIBP, FICD, FIG4, FIGLA,
FIGN, FIMP1, FIS1, FITM2, FJX1, FKBP10, FKBP11, FKBP7, FKBP9, FLI1, FLJ21408, FLJ33534, FLJ36777, FLJ42351, FLJ45513, FLNA, FLNB, FLOT2, FLRT2, FLRT3, FLT3LG, FLVCR2, FMC1, FMN2, FMNL3,
FMO4, FMO5, FMOD, FNBP1, FNDC1, FNDC3B, FNDC4, FNDC5, FNDC8, FNTA, FNTB, FOSB, FOXA1, FOXA2, FOXA3, FOXC1, FOXC2, FOXD2, FOXN2, FOXO1, FOXQ1, FOXS1, FRA10AC1, FRAT2, FRG1,
FRG1BP, FRK, FRMD3, FRMD4B, FRMD5, FRMD6-AS1, FRMPD4, FRS2, FRS3, FRY, FSCN2, FSD1L, FSIP2, FST, FSTL4, FTCDNL1, FTSJ1, FTSJ3, FTX, FUBP1, FUCA1, FUCA2, FUNDC1, FUT8, FUZ,
FXN, FXR1, FXR2, FXYD3, FXYD5, FXYD7, FYB2, FYN, FYTTD1, FZD5, FZD7, FZD8, G3BP1, G6PC3, GAA, GAB1, GAB2, GABBR2, GABPA, GABPB2, GABRA5, GABRB1, GAD1, GADD45B, GADD45G,
GAL3ST3, GAL3ST4, GALK1, GALNS, GALNT10, GALNT11, GALNT12, GALNT14, GALNT16, GALNT18, GALNT2, GALNT4, GALNT7, GALT, GAMT, GAPVD1, GAREM1, GAREM2, GARIN1A, GAS1, GAS2L1, GAS6, GASK1B, GATA3, GATA6,
GATAD1, GATAD2A, GATB, GATM, GBA1, GBA1LP, GBE1, GBX1, GBX2, GCFC2, GCG, GCH1, GCLC, GCLM, GDAP1L1, GDAP2, GDE1, GDF1, GDF11, GDF15, GDF5, GDF6, GDF7, GDF9, GDNF,
GDPD1, GDPD2, GDPD3, GDPD5, GDPGP1, GEMIN4, GET4, GFER, GFI1B, GFM1, GFM2, GFOD1, GFPT2, GGA1, GGA2, GGA3, GGACT, GGNBP1, GGT7, GGT8P, GGTA1P, GH1, GH2, GHITM, GHR,
GHRLOS, GINM1, GINS4, GIPC1, GIPC3, GJC3, GJD3, GK5, GKAP1, GLB1L3, GLCE, GLI1, GLI3, GLIPR1L1, GLIPR1L2, GLIPR2, GLIS2, GLOD5, GLRA2, GLRX, GLTP, GLTPD2, GLUD2, GLUL, GMFB,
GMIP, GMPPA, GMPR, GMPS, GNA14, GNAI1, GNAS, GNAS-AS1, GNAT1, GNB1L, GNPDA1, GNPDA2, GNPTAB, GOLGB1, GOLIM4, GOLM1, GOLT1A, GON7, GOPC, GORASP2, GOSR1, GOT2, GPALPP1, GPAT4, GPATCH2,
GPATCH4, GPBP1L1, GPC6, GPCPD1, GPER1, GPHN, GPKOW, GPN3, GPR108, GPR137C, GPR142, GPR156, GPR157, GPR160, GPR173, GPR3, GPR35, GPR37L1, GPR39, GPR62, GPR75, GPR75-ASB3, GPRASP1, GPRASP2, GPRC5A,
GPRC5B, GPRIN1, GPSM2, GPX4, GPX8, GRAMD1C, GRB2, GRIK2, GRIK4, GRIN2A, GRIN2C, GRIN3B, GRK2, GRK4, GRK5, GRM8, GRN, GRPR, GRSF1, GRWD1, GSE1, GSS, GSTA4, GSTM1, GSTP1,
GSTT1, GSTZ1, GTF2F2, GTF2H2C, GTF2H2C_2, GTF3A, GTPBP10, GTPBP8, GUCY1A2, GUCY1B1, GUCY2EP, GUK1, GULP1, GUSBP1, GUSBP2, GUSBP4, GUSBP5, GYG1, GYS1, H1-1, H1-10, H1-10-AS1, H19, H2AC20, H2AC21,
H2AC25, H2AC4, H2AC8, H2AX, H2AZ1, H2AZ2, H2BC21, H2BC26, H2BC3, H2BC8, H2BC9, H3-3A, H3-3B, H3C11, H3C2, H3C3, H3C7, H3P6, H4C13, H4C16, H4C2, H4C3, H4C5, H6PD, HAAO,
HACD1, HACE1, HACL1, HADHA, HADHB, HAO2, HAPLN1, HAPLN2, HAPLN3, HARBI1, HAS2, HAS3, HASPIN, HAUS3, HAUS6, HAUS7, HAX1, HBEGF, HBP1, HBQ1, HCFC1R1, HCG11, HCG25, HCG4, HCN1,
HCN2, HCN3, HCRT, HCRTR1, HDAC10, HDAC11, HDAC3, HDAC5, HDAC7, HDDC3, HDHD2, HDLBP, HEATR3, HEBP1, HEBP2, HECTD1, HECTD2, HECW2, HEG1, HELQ, HELZ2, HEPACAM, HEPACAM2, HERC5, HERC6,
HERPUD1, HES1, HES3, HES4, HFE, HGF, HGFAC, HGSNAT, HHAT, HHEX, HHIPL2, HIBADH, HIBCH, HIC1, HIF1A, HIF1AN, HIGD2A, HILPDA, HINT1, HINT2, HINT3, HIPK1, HIPK2, HIPK3, HIRA,
HIVEP2, HIVEP3, HKDC1, HLA-H, HLA-L, HLCS, HLX, HM13, HMCN1, HMG20A, HMGA1, HMGB3P1, HMGCR, HMGN2, HMGN3, HMGXB3, HMMR, HMOX2, HMSD, HNF1A-AS1, HNRNPA3, HROB, HYCC1, HYCC2, IFT38,
INAVA, INKA1, INKA2, INSYN2A, INSYN2B, INTS15, KCNJ5-AS1, LIAT1, LINC01621, LINC02210, LINC02716, LINC02870, LINC02872, LINC02875, LINC02908, LINC02913, LINC03040, LRATD1, LRRC8C-DT, MACROH2A2, MEIOC, MIDEAS, MINDY1, MINDY2, MIR1915HG,
MIR646HG, MISO1, MIX23, MRM2, MTNAP1, MTRES1, MUCL3, MYG1, NALF1, NCBP3, NHSL1-AS1, NIBAN2, NIPSNAP2, NOCT, NOP53, NSG2, ODAD1, ODAD3, ODR4, PABIR1, PCOTH, PGCKA1, PHETA2, PIERCE1, PKD1L1-AS1,
POFUT3, POLR1G, POPDC1, POPDC1-AS1, POU2AF3, PPP3CA-DT, PRMT2IP, PRXL2C, PUDP, QTMAN, RAB5IF, RBIS, RETREG2, RETREG3, REX1BD, RIGI, RIPOR2, RIPOR3, RRM2, RTL10, RTL8A, S1PR3, SACK1D, SAXO5, SELENOI,
SGF29, SLIRP-OT1, SMIM29, SPACDR, SPMIP4, STMP1, STPG4, STUM, TAFA2, TAFA3, TASOR2, TEDC1, TENT5A, TEX55, TIMCC, TLCD3B, TLE5, TMEM267, TOGARAM1, TRAPPC14, TRIR, TRMO, TSLIG3C, TSPOAP1, UQCC4,
UQCC6, UTP25, VCF1, VCF2, VMA22, VPS35L, VSIR, WHRN, XTBD1, YJU2, ZFTA, ZFTRAF1, ZNF22-AS1

Gene list: CTCF_fibroblast of pedal digit skin_hg19_2
